decreased size of the fin
Xenopus laevis, Xenbase phenotype annotations

An abnormal reduction in the size of the fin.

Identifier: XPO:0103338
Synonyms: abnormally small fin

Genes whose perturbation gives this phenotype (1):
- pnhd.L (pinhead L homeolog): mRNA injection PMID:32859582
